# FAD-dependent H3K4me/H3K4me3 demethylase activity

Organism: Xenopus laevis
Source: Gene Ontology annotations
Aspect: molecular function
Evidence codes: IEA electronic annotation

Catalysis of the removal of a methyl group from a di- or a monomethyl-lysine residue at position 4 of the histone H3 protein. This is a flavin adenine dinucleotide (FAD)-dependent amine oxidation reaction.

Genes annotated directly (2):
- kdm1a.L (lysine (K)-specific demethylase 1A L homeolog): enables, IEA
- kdm1b.L (lysine (K)-specific demethylase 1B L homeolog): enables, IEA

Identifier: GO:0140682
Synonyms: histone H3-di/monomethyl-lysine-4 FAD-dependent demethylase activity
Parent terms: is a oxidoreductase activity, acting on paired donors, with incorporation or reduction of molecular oxygen; is a histone H3K4 demethylase activity
